# Mlecs (murine lung ecs), Lung

Organism: Mus musculus
Source: singleCellBase
Tissue: Lung

Markers, PMID 32128409 (3):
Cd34 Cdh5 Pecam1

Markers, PMID 32128409 (4):
- Cd22 (CD22 antigen)
- Cd81 (CD81 antigen)
- Ly6d (lymphocyte antigen 6 family member D)
- Pecam1 (platelet/endothelial cell adhesion molecule 1)

Markers, PMID 32128409 (4):
Cd28, Cd3d, Cd3e, Pecam1

Markers, PMID 32128409 (4):
- Cd14 (CD14 antigen)
- Cd282
- Pecam1 (platelet/endothelial cell adhesion molecule 1)
- Cd68 (CD68 antigen)

Subtypes: Ecs; B-like; T-like; Macrophages-like
Papers: Sirt7Vascular endothelium-targeted gene therapy rejuvenates blood vessels and extends life span in a Hutchinson-Gilford progeria model
